secretion
Homo sapiens, Harmonizome dataset TISSUES Text-mining Tissue Protein Expression Evidence Scores

Material that is secreted as a result of the activity of a gland; this activity may range from separating a specific substance of the blood to the elaboration of a new chemical substance. (BRENDA Tissue and Enzyme Source Ontology, BTO_0002979)

Set type: tissue
Association: protein-tissue associations from automated text-mining of biomedical literature
Measurement: association by text-mining

Genes (205):
CD79A PIGR RPL36A SRMS IL4I1 PIGA SPMIP6 LTF RPL36AL RAB25 CLNK PPAN FRY RPL35 LYZ EYS TRIM71 FADS3 NDUFAB1 SCD UBAP1 B4GALNT2 H2AC14 H2AC7 H2AC12
H2AJ MACROH2A2 H2AC17 H2AB1 H2AZ2 H2AB2 H2AC11 H2AC8 H2AC4 PAPOLB MACROH2A1 TSSK6 ALPG ALPL ALPP RNF138 ALLC FAT3 CTSF CAT MED25 FCGBP SOD2 KLK11 MBL2
PLAC8 FANCD2 XPNPEP1 PNLIP PFN2 TF CLDN11 ELOVL5 LPL NOC2L CHIA ALB GSTO1 FADS2 PATE1 RERE MGAM AARS1 CIRBP F11 CSN1S1 ZMYND10 NUTM1 LGALS1 GPX1
PTBP2 SOCS5 GPX5 GPX4 WRNIP1 MGP KRT81 UBTF ADSL PHLPP1 OVGP1 BOLL APOE KNL1 PTOV1 VKORC1 FFAR2 HPX NR2C2 PDZK1IP1 INS DVL2 IGHV1-2 TADA3 MTRR
NDUFS3 RDH11 DBT JCHAIN KRT86 TARS1 BCO1 FADS1 CELA1 GOT1 ST3GAL4 FLT3 CP PARG CD4 PTGES CTSB CELA3B LPO PDIA3 APOA1 LGALS7 PER3 PRIMA1 AGL
GIP SRCIN1 GOT2 FLOT1 COASY ARHGEF1 CAPNS1 TRDN GZMM NME3 NME4 WAPL GZMA CHPF FKBP5 UBA52 MAOB CFB MAOA USF2 H2BC18 H2BC26 H2BC9 H2BC5 H2BC1
H2BC4 H2BC7 CTSS ERVW-1 TPM3 CD79B USF1 CLEC3A CLEC2B CTSD CLEC10A GRN PTS PTBP1 ZFPM1 MS4A2 RFXANK RAB3D FUT2 LAT ETV6 DGAT1 GP9 FASN A1BG
KLKB1 NME2 GJA5 SRPX2 THRSP ANG PTPN1 PTGS2 AXIN2 EPCAM PRSS3 XPO1 HADHA DECR1 DPT AKR1C3 HMGA1 TYR SH2D1A ST8SIA2 ANXA1 ALPI KAT2B TP63 GCG
ADORA1 NEFM GPI GFER HPGD
